# apical plasma membrane urothelial plaque

Organism: Bos taurus
Source: Gene Ontology annotations
Aspect: cellular component
Evidence codes: IBA biological aspect of ancestor; IDA direct assay; IEA electronic annotation

A scallop-shaped plaque, also referred to as an asymmetric unit membrane (AUM), found in the apical plasma membrane of urothelial superficial (umbrella) cells which form a a barrier to the passage of water and soluble toxic compounds found in urine. The plaques are thickened regions of membrane composed of uroplakin transmembrane proteins which form a crystalline array.

Genes annotated directly (4):
- UPK1B (uroplakin 1B): is active in, IBA | located in, IDA PMID:8530366
- UPK2 (uroplakin 2): is active in, IBA | located in, IDA PMID:8530366
- UPK3A (uroplakin 3A): is active in, IEA | located in, IDA PMID:8530366
- UPK1A (uroplakin 1A): located in, IDA PMID:8530366

Identifier: GO:0120001
Synonyms: asymmetric unit membrane
Parent terms: is a plasma membrane; is a plasma membrane region; part of apical plasma membrane
